dai
Homo sapiens, Harmonizome dataset GeneRIF Biological Term Annotations

Set type: biological term
Association: gene-biological term associations from literature-supported statements describing functions of genes
Measurement: association by literature curation

Genes (7):
NFKB1, CNR1, CIITA, GAD1, ZBP1, RIPK1, BDNF
